Organism: Dictyostelium discoideum
Source: Gene Ontology annotations
Aspect: cellular component
Evidence codes: IBA biological aspect of ancestor

Genes annotated directly: part of, IBA (5):
DDB_G0284021, snrpD2, snrpE, snrpF, snrpD1

GO term: pICln-Sm protein complex
A protein complex that contains pICln (CLNS1A) and several Sm proteins, including SmD1, SmD2, SmE, SmF, and SmG.
Identifier: GO:0034715
Synonyms: 6S pICln complex
Parent terms: is a Sm-like protein family complex; part of cytoplasm
